Organism: Homo sapiens
Source: Alliance of Genome Resources disease annotations
Evidence codes: IEA electronic annotation

Associated genes (1):
- ADA (adenosine deaminase): marker via orthology, IEA based on Ada (Rno)

Disease: sporotrichosis
A primary systemic mycosis that results in a systemic fungal infection, has material basis in Sporothrix schenckii in animals and humans and results in formation of red papule at the site of inoculation.
Identifier: DOID:14484
Synonyms: sporotrichoses
Parent terms: is a primary systemic mycosis; is a dermatomycosis
